# BICR78

Organism: Homo sapiens
Source: Harmonizome dataset COSMIC Cell Line Gene CNV Profiles
Set type: cell line
Association: gene-cell line associations by copy number variation of gene across cell lines
Measurement: copy number variation by microarray

cell line derived from oral cavity (Klijn et al., Nat. Biotechnol., 2015)

High copy number (58):
SPTBN1, GPR75, PSME4, RPL23AP32, CIMIP6, ERLEC1, CHAC2, ACYP2, MIR3682, TSPYL6, ASB3, LHCGR, STON1-GTF2A1L, PPP1R21, STON1, FOXN2, GTF2A1L, SRBD1, FSHR, MIR876, MIR873, IGKV3-11, MSH6, FBXO11, NRXN1,
GRAPL, SLC5A10, GRAP, SACK1G, TBC1D28, FOXO3B, ZNF286B, TRIM16L, PRPSAP2, FBXW10, TVP23B, CCDC144NL, CCDC144CP, CDRT15L2, EPN2-AS1, ALDH3A1, LGALS9B, SLC47A2, EPN2-IT1, KRT16P3, SPECC1, ULK2, LOC100287072, EPN2, AKAP10,
RNF112, B9D1, MAPK7, MIR1180, MFAP4, SNORA59A, SLC47A1, ALDH3A2

Low copy number (46):
- ZDHHC15 (zDHHC palmitoyltransferase 15)
- FGFR4 (fibroblast growth factor receptor 4)
- ZNF346 (zinc finger protein 346)
- UIMC1 (ubiquitin interaction motif containing 1)
- NSD1 (nuclear receptor binding SET domain protein 1)
- PARD3 (par-3 family cell polarity regulator)
- C9orf72 (C9orf72-SMCR8 complex subunit)
- IFNK (interferon kappa)
- EQTN (equatorin)
- MOB3B (MOB kinase activator 3B)
- REXO6P (RNA exonuclease 6, pseudogene)
- MIR4473 (microRNA 4473)
- LRRC19 (leucine rich repeat containing 19)
- CAAP1 (caspase activity and apoptosis inhibitor 1)
- PLAA (phospholipase A2 activating protein)
- TEK (TEK receptor tyrosine kinase)
- IFT74 (intraflagellar transport 74)
- MLLT3 (MLLT3 super elongation complex subunit)
- MIR4474 (microRNA 4474)
- MIR491 (microRNA 491)
- SNORA30 (small nucleolar RNA, H/ACA box 30)
- LINGO2 (leucine rich repeat and Ig domain containing 2)
- LOC100506422
- TUSC1 (tumor suppressor candidate 1)
- FOCAD (focadhesin)
- HACD4 (3-hydroxyacyl-CoA dehydratase 4)
- IFNB1 (interferon beta 1)
- IFNW1 (interferon omega 1)
- IZUMO3 (IZUMO family member 3)
- IFNA21 (interferon alpha 21)
- IFNA4 (interferon alpha 4)
- IFNA17 (interferon alpha 17)
- IFNA16 (interferon alpha 16)
- IFNA7 (interferon alpha 7)
- IFNA10 (interferon alpha 10)
- IFNA14 (interferon alpha 14)
- IFNA22P (interferon alpha 22, pseudogene)
- IFNA5 (interferon alpha 5)
- KLHL9 (kelch like family member 9)
- ELAVL2 (ELAV like RNA binding protein 2)
- IFNA6 (interferon alpha 6)
- IFNA13 (interferon alpha 13)
- IFNA2 (interferon alpha 2)
- IFNA8 (interferon alpha 8)
- IFNA1 (interferon alpha 1)
- IFNE (interferon epsilon)
